# BETHANECHOL

Organism: Homo sapiens
Source: Harmonizome dataset DGIdb Drug Targets 2026
Set type: drug
Association: protein-drug associations by data aggregation and curation
Measurement: association by data aggregation

The carbamic acid ester of 2-methylcholine. A slowly hydrolysed muscarinic agonist with no nicotinic effects, it is used as its chloride salt to increase smooth muscle tone, as in the gastrointestinal tract following abdominal surgery, treatment of gastro-oesophageal reflux disease, and as an alternative to catheterisation in the treatment of non-obstructive urinary retention. (Chemical Entities of Biological Interest Ontology, CHEBI_3084)

Genes (5):
CHRM5, CHRM1, CHRM4, CHRM2, CHRM3

Link: https://dgidb.org/results?searchType=drug&searchTerms=BETHANECHOL
